Lung V2 (HLCA)-ann Finest level-Mesothelium
Homo sapiens, Enrichr library Azimuth 2023

Set type: marker genes of a cell type
Resource: https://azimuth.hubmapconsortium.org/

Genes (9):
- EID1 (EP300 interacting inhibitor of differentiation 1)
- MRPL33 (mitochondrial ribosomal protein L33)
- CFB (complement factor B)
- HP (haptoglobin)
- CUX1 (cut like homeobox 1)
- UPK3B (uroplakin 3B)
- SELENOP (selenoprotein P)
- LINC01133 (long independently transcribed non-coding RNA 1133)
- MRPS21 (mitochondrial ribosomal protein S21)
